Organism: Homo sapiens
Source: Enrichr library ProteomicsDB 2020
Set type: proteins with high abundance in a cell line or tissue by mass spectrometry
Resource: https://www.proteomicsdb.org/

Genes (192):
GALC, HSPB8, PHLDA3, MID1IP1, CSPP1, LMTK2, RPL18, NAMPT, MAT2A, AKR1D1, PIR, VPS54, TTC21B, TSR3, EIF1, KYNU, SNX14, SYNPO, BAG3, SNCG, ZNF503, MZT1, CAST, RPS8, RPL7A,
EIF1B, AHDC1, RPS27A, CNOT4, RPL32, TKT, G6PD, POLI, ADAT1, AP4S1, CASZ1, ARL2BP, LARP6, CLIP1, TTC12, FBXO21, IRS2, MLLT11, PGD, IFRD1, MCC, IDH1, CPS1, PUS7L, PTGES3,
CTNNAL1, EIF4A1, EVI5, COL5A2, LYST, LAMA5, MED31, MANSC1, POLR1H, OTUD5, SMAD5, LGALS3, CPEB4, MCL1, SOWAHC, TRMT61A, SREBF2, NQO1, AKR1B1, FAIM, POLR2I, BOLA2B, HNRNPA1, NKAP, MPLKIP,
HSPB6, TBX3, BARD1, RPL27, CTSL, EPB41L3, TPCN1, LIMCH1, EPC1, SIK2, GCLM, SHC1, HTRA1, P3H2, AKR1C3, TNRC6C, BCOR, ARHGAP39, REST, MEMO1, MAFK, PHF12, GSR, TXN, RPL12,
TCHP, RPL13, AKR1B10, PDE4D, S100P, TXNRD1, ZNF280C, RPS4X, YY1AP1, RPL15, NOL3, UTP25, HGD, TIMP1, WNK2, PSMC5, CTIF, DTWD1, PRSS23, CD99L2, RFXANK, CES1, FBXO11, TFPI2, ZBTB2,
RPS6KC1, TRIM16, RPP25, FCER1G, DNAJC12, METAP2, USP40, TNPO1, FEZ2, ADSS1, UBE2T, CABP7, RGL2, QPCT, RILPL1, C15orf40, AGAP1, ASS1, POLR3H, SRXN1, RPS7, NDEL1, PGK1, AKR1C2, ME1,
PTGR1, GLRX, PLXNA2, STARD13, PAPSS2, RFK, H2AC21, RPL6, MAGEA1, CEBPB, FOSL2, ARHGEF35, SULT1A3, CREG1, ATN1, FAAP100, LATS1, GSTM1, SQSTM1, KDM6A, RPL10, GTF2IRD1, UCHL1, KIFC3, TNRC18,
CINP, CCND3, PLA2G4A, CHML, MOCOS, ALDH3A1, ITGB8, SERPINB2, DTD2, SIRT6, WASH6P, UGDH, TRERF1, CBFA2T2, GTF2H5, GDA, HINT1

Gene set: Lung NCI-H460 BTO:0002207 NCIH460 NCI60
